Organism: Candidozyma auris
Source: Gene Ontology annotations
Aspect: molecular function
Evidence codes: IEA electronic annotation

Genes annotated directly (1):
- B9J08_002458: enables, IEA

GO term: histone H4K8 acetyltransferase activity
Catalysis of the reaction: acetyl-CoA + histone H4 L-lysine (position 8) = CoA + histone H4 N6-acetyl-L-lysine (position 8).
Identifier: GO:0043996
Synonyms: histone acetylase activity (H4-K8 specific); histone acetyltransferase activity (H4-K8 specific); histone lysine N-acetyltransferase activity (H4-K8 specific)
Parent terms: is a histone H4 acetyltransferase activity
